glucose 1-dehydrogenase (NAD+) activity
Escherichia coli K-12, Gene Ontology annotations

Catalysis of the reaction: D-glucose + NAD+ = D-glucono-1,5-lactone + NADH.

Identifier: GO:0047934
Parent terms: is a glucose 1-dehydrogenase [NAD(P)+] activity
Aspect: molecular function
Evidence codes: IDA direct assay; IEA electronic annotation

Genes annotated directly (1):
- ygfF (putative oxidoreductase YgfF): enables, IDA PMID:37963869; IEA
